Organism: Homo sapiens
Source: Harmonizome dataset GWASdb SNP-Phenotype Associations
Set type: phenotype
Association: gene-phenotype associations by manual GWAS curation
Measurement: genetic association by data aggregation from genome-wide association and other genetic association studies

Genes (358):
ACKR1 GGT1 LUC7L SLC22A12 NRXN2 CCND3 TMPRSS6 SLC2A9 ABO G6PD SH2B3 HFE LIPC RCL1 PSMD3 ABCG2 ALPL PNPLA3 GP1BA MARCHF8 GCKR GPLD1 THPO PRKAG2 SLC14A2
TNFRSF13B THRB TIMM23 ALDH2 DOCK7 HBA1 DENND4A TMEM79 BRAP SAMM50 UBE2L3 WDR72 CDK6 TERT RPS11 XPO7 LRP2 PRKCE TYMP CCDC162P TFR2 CETP BAZ1B MMP26 ITGA4
GALP NCAPH2 MMP25 EPO FAM234A HBB ABCA1 APOC1 TPM4 ZAN HLA-DPB1 MYB SLC17A3 TFRC SPTA1 UGT1A10 NAB1 IL12RB2 DPP4 LINC01549 TNPO3 MST1 OR51F1 NTM ANKRD44
ABCG8 HS6ST3 TNFSF15 OR51B5 SPIB RPL3 CLEC16A EXOC3L4 PLXNA4 RAD51B TNFSF8 TIMMDC1 GRID1 TSBP1 KIRREL3 DACH1 ATP2B4 RPS6KA4 ARHGAP31 MYPN CNTN4 TMEM39A IL7R CA10 SLC39A11
WDR70 LOC100506272 PCBP3 PTPRT TANC1 GPR35 IKZF3 TNFRSF1A DENND1B L3MBTL4 MYO10 RYR2 GNA14 PRDM16 AK8 PLCL2 MED1 ERC1 TCF4 PRICKLE1 COL17A1 ELMO1 FRMD4A DCC TP63
TNC STX12 CDK12 SDK1 BAZ2B GUSBP11 PLCB1 FBXL20 SLC17A8 PAX3 HMCN1 GRIK1 CNTN5 HPCAL1 GLI3 MANBA CDH13 LOC729296 SH2D4B LY86-AS1 POMGNT2 GAS7 IL2RA SGCZ STAT4
ZNF804A HDAC7 CCDC88B ADAMTS13 APP PTPRU LBH TMEM117 MAGI2 LRRC69 VPS26B MAMDC2 ITPK1 BSPRY HECTD4 HNRNPK ZC3H12D LMF1 MACIR MAPT DDC NOTCH4 NR1I2 CUBN KIAA0825
COLEC12 OR51E2 ARNT2 DDX21 TNFSF13B ADAMTS17 PDIA5 MAST2 DIS3L2 SLC24A3 PLEKHG1 MTHFD1L SEMA6A KANK1 VWC2L CNNM1 PLEKHA6 PRKN TFCP2L1 CELF2 RHBDL3 FAM53B TENM4 NTRK2 UST
STAM ST6GAL2 NLRP5 CIAPIN1 PSD3 ATP10B GLIS3 MAML2 STON2 PSORS1C1 WWOX TAB2 ADD3 MEIS1 MTMR10 HNMT POLR2C TSHZ2 STK35 STAC CPA6 BIN2 TDRD5 HNRNPUL1 FHAD1
ACAD9 OR13D1 NALF1 DNAAF9 SCML4 PRKCA CHST11 GABRG3 ITPR1 LRRTM4 LOC648987 ACER2 CCDC38 ZNF329 SESTD1 LPIN2 RORA MAPRE3 HIVEP3 FXR1 HERC6 OPCML CIITA LOC400927 LINC01587
GFOD1 SLCO3A1 OTOA DPYSL5 DCLK1 CNTN6 C2orf66 PGAP1 CFAP144 REV3L PHACTR3 PVT1 TTL TNFRSF11B DEPTOR AJAP1 GCOM1 GPM6A UNC93B1 MTUS2 PDE1A LMAN1 ZPR1 SSBP3 PLCL1
RMND5B SEMA5A GLDC JAZF1 IRF2 LY9 TUFT1 ASIC2 THSD7A DLEU7 MAK16 CNTFR MAB21L4 CTNND2 CORO2A TSC1 KDM4C PEX14 KLHL29 CALCRL LRFN2 ITGA5 CLMP NDUFC2-KCTD14 AGBL4
HIBADH LPP PKHD1L1 GPC6 LYZL2 CBLB ONECUT1 MPP4 DRC3 ARHGAP12 ATG10 ULK4 WWTR1 GLI2 KDSR EFNA5 ASTN2 MORC1 TTBK1 EPHB2 CEP85 ZNF841 CES1P2 SLCO1B7 GALNT18
TMEM163 HDAC9 CTSF SYT9 IL4R EIF4E3 ANKS1A SDCCAG8 ACE B3GAT1-DT LMX1B TSHR LIPK ELL E2F3 RNF150 LRRC4C CRTAC1 DLGAP2 ABCC8 RBFOX1 PPFIA2 CSMD1 PLPPR1 TGFBR1
DSCAML1 FBXL13 HIP1 FGF14 PTPN13 CSMD2 ADAM17 LANCL2

Set: abnormality of the biliary system
An abnormality of the biliary system. (Human Phenotype Ontology, HP_0004297)
Link: http://jjwanglab.org/gwasdb/gwasdb2/gwasdb2/go_trait/HP:0004297
